Gene set: Lung squamous cell carcinoma
Species: Homo sapiens
Database: Enrichr library Jensen DISEASES
Set type: genes associated with a disease
Resource: http://diseases.jensenlab.org/

Genes (18):
NDUFA11, PPDPFL, DDX39A, NDUFB5, TMC5, IGF2BP2-AS1, RPP40, HSA-MIR-3679-3P, HSA-MIR-5571-5P, HSA-MIR-211-3P, OCIAD1, OVCA2, HSA-MIR-4787-5P, LINC01600, MIR588, HSA-MIR-3613-3P, HSA-MIR-3675-3P, CARD18
